Disease: primary autosomal recessive microcephaly 19
Species: Rattus norvegicus
Database: Rat Genome Database disease ontology annotations
Description: A primary autosomal recessive microcephaly that has material basis in homozygous or compound heterozygous mutation in the COPB2 gene on chromosome 3q23.
Identifier: DOID:0070281
Synonyms: MCPH19
Parent terms: is a autosomal recessive primary microcephaly
Evidence codes: ISO sequence orthology

Genes annotated directly (1):
- Copb2 (coat protein complex I subunit beta 2): ISO from OMIM; ISO from ClinVar PMID:25741868
